Organism: Rattus norvegicus
Source: Alliance of Genome Resources disease annotations
Evidence codes: IEA electronic annotation

Associated genes (1):
- Crym (crystallin, mu): implicated via orthology, IEA based on CRYM (Hsa)

Disease: autosomal dominant nonsyndromic deafness 40
An autosomal dominant nonsyndromic deafness that has material basis in mutation in the CRYM gene on chromosome 16p12.
Identifier: DOID:0110566
Synonyms: autosomal dominant deafness 40; AUTOSOMAL DOMINANT NONSYNDROMIC HEARING LOSS 40; DFNA40
Parent terms: is a autosomal dominant nonsyndromic deafness
